Compound: Kinome_452
Species: Homo sapiens
Database: DSigDB
Evidence: kinase inhibitor profiling, Roche panel

Targets (17):
- KDR (kinase insert domain receptor): Ki 7.94328 nM
- NTRK1 (neurotrophic receptor tyrosine kinase 1): Ki 10.0 nM
- LCK (LCK proto-oncogene, Src family tyrosine kinase): Ki 1.0 nM
- FYN (FYN proto-oncogene, Src family tyrosine kinase): Ki 6.30957 nM
- FLT1 (fms related receptor tyrosine kinase 1): Ki 0.501187 nM
- BTK (Bruton tyrosine kinase): Ki 12.5893 nM
- FLT4 (fms related receptor tyrosine kinase 4): Ki 6.30957 nM
- AXL (AXL receptor tyrosine kinase): Ki 1.99526 nM
- KIT (KIT proto-oncogene, receptor tyrosine kinase): Ki 10.0 nM
- LYN (LYN proto-oncogene, Src family tyrosine kinase): Ki 6.30957 nM
- FRK (fyn related Src family tyrosine kinase): Ki 2.51189 nM
- ABL1 (ABL proto-oncogene 1, non-receptor tyrosine kinase): Ki 2.51189 nM
- BLK (BLK proto-oncogene, Src family tyrosine kinase): Ki 3.16228 nM
- RET (ret proto-oncogene): Ki 3.98107 nM
- CSF1R (colony stimulating factor 1 receptor): Ki 12.5893 nM
- HIPK4 (homeodomain interacting protein kinase 4): Ki 10.0 nM
- ROS1 (ROS proto-oncogene 1, receptor tyrosine kinase): Ki 3.16228 nM
